# resistance to chemicals: increased (protamines)

Organism: Candida albicans SC5314
Source: Candida Genome Database phenotype annotations

Genes whose perturbation gives this phenotype (1):
- SSD1 (mRNA-binding translational repressor): overexpression, heterozygous diploid, classical genetics PMID:18515753

Parent terms: is a resistance to chemicals: increased
